Organism: Rattus norvegicus
Source: Gene Ontology annotations
Aspect: biological process
Evidence codes: IDA direct assay; IEA electronic annotation; IMP mutant phenotype; ISO sequence orthology; ISS sequence or structural similarity

Genes annotated directly (6):
- Notch1 (notch receptor 1): involved in, IMP PMID:19109527
- Btg1 (BTG anti-proliferation factor 1): involved in, ISS; ISO
- Mir126a (microRNA 126a): involved in, IDA PMID:32160957
- Mrtfa (myocardin related transcription factor A): involved in, IMP PMID:23624342
- Etv2 (ETS variant transcription factor 2): acts upstream of or within, ISO
- Ctnnb1 (catenin beta 1): acts upstream of or within, ISO

Genes annotated directly: involved in, IEA; ISO (5):
Bmp6, Vezf1, Tmem100, Gdf2, Atoh8

Genes annotated directly: involved in, ISO (10):
- Mir150 (microRNA 150)
- Mir181b2 (microRNA 181b-2)
- Bmp4 (bone morphogenetic protein 4)
- Mir200c (microRNA 200c)
- Mir181b1 (microRNA 181b-1)
- Mir181a-1 (microRNA 181a-1)
- Mir181a2 (microRNA 181a-2)
- Mir21 (microRNA 21)
- Acvrl1 (activin A receptor like type 1)
- Mir99b (microRNA 99b)

Further genes annotated to more specific terms (1):
Mir34a

GO term: positive regulation of endothelial cell differentiation
Any process that activates or increases the frequency, rate or extent of endothelial cell differentiation.
Identifier: GO:0045603
Synonyms: up regulation of endothelial cell differentiation; up-regulation of endothelial cell differentiation; upregulation of endothelial cell differentiation
Parent terms: is a positive regulation of epithelial cell differentiation; is a regulation of endothelial cell differentiation
Regulates: positively regulates endothelial cell differentiation
Child terms with annotated genes: positive regulation of blood vessel endothelial cell differentiation (1)
